Dabigatran etexilate mesylate
Homo sapiens, DSigDB

Evidence: approved drug, PubChem bioassay activity

Targets (1):
- F2 (coagulation factor II, thrombin)
